Set: hsa-miR-4535
Species: Homo sapiens
Database: Harmonizome dataset TargetScan Predicted Conserved microRNA Targets
Link: http://www.targetscan.org/cgi-bin/targetscan/vert_70/targetscan.cgi?mirg=hsa-miR-4535
Set type: microRNA
Association: target gene-microRNA associations predicted using conserved miRNA seed sequences
Measurement: association by computational motif search

Genes (95):
CBFA2T3, APOL6, HARS1, SMARCE1, TMEM50A, ASB7, UBR3, DNAJB12, LDLRAD3, STXBP5L, PTCD1, CHD6, ATP5MF-PTCD1, HPN, RABL3, MRPL10, TCAF1, SPIN3, MAT2A, TTC19, ETF1, SUV39H1, PGBD5, TBL1XR1, PTPRT,
SCN2B, KLC4, SMAD4, EHD1, RPS6KA6, SLC11A2, SACM1L, CLDN19, SMC2, KIAA1549, ABAT, PURA, STK38L, OCIAD1, SPOPL, CTNNB1, ROR2, EEF1A2, RD3, MED13, CCNJ, SLC39A7, YES1, ANKRD13C, SYNPO2,
TMPO, MYH7B, PPP2R2A, TET3, PIGM, TACSTD2, FOXO1, SP1, PARVA, EPB41L1, TUB, NDST1, KLF13, HECTD4, PPP1R8, FOXD1, FBXL20, ZC2HC1C, FAM222B, EVI5, DCLK1, FAF2, CREBRF, ZCCHC14, MBD6,
ENAH, CILK1, ADAMTS1, SIK1, WSCD2, FKBP4, PURB, KDM1B, ATP1B4, WNK1, MTMR3, APBA1, SPTB, ORC4, CDS2, SYT2, CHTF8, TMEM229B, PAPPA, NPTX1
